# Cystic Liver Disease

Organism: Homo sapiens
Source: Harmonizome dataset DisGeNET Gene-Disease Associations
Set type: disease
Association: gene-disease associations curated from genetic association studies
Measurement: genetic association by data aggregation from genome-wide association and other genetic association studies

Genes (19):
ALG8, ALG9, B9D1, B9D2, CC2D2A, CEP290, CEP55, CSPP1, FGF23, MKS1, PKHD1, RPGRIP1, RPGRIP1L, TCTN2, TMEM107, TMEM216, TMEM231, TMEM67, WDPCP

Link: https://www.disgenet.org/browser/0/1/0/C4551631
